GO term: phosphoglycolate phosphatase activity
Species: Gallus gallus
Database: Gene Ontology annotations
Description: Catalysis of the reaction: 2-phosphoglycolate + H2O = glycolate + phosphate.
Identifier: GO:0008967
Parent terms: is a phosphatase activity
Aspect: molecular function
Evidence codes: IEA electronic annotation; ISS sequence or structural similarity

Genes annotated directly (2):
- APTX (aprataxin): enables, IEA
- PGP (phosphoglycolate phosphatase): enables, IEA; ISS
